Organism: Drosophila melanogaster
Source: FlyBase gene groups

Kinetochore mis12 complex - nf1b variant (MIS12B) (3):
Kmn1, Mis12, Nnf1b

Knl1 subunit (KNL1) (1):
- Spc105R (Spc105-related)

Kinetochore mis12 complex - nf1a variant (MIS12A) (3):
- Kmn1
- Mis12 (Mis12)
- Nnf1a (Nnf1a)

Ndc80 kinetochore complex (NDC80C) (3):
Ndc80 Nuf2 Spc25

Gene group: Kmn protein network (KMN)
Identifier: FBgg0001871
Child terms with annotated genes: Kinetochore mis12 complex - nf1b variant (MIS12B) (3); Knl1 subunit (KNL1) (1); Kinetochore mis12 complex - nf1a variant (MIS12A) (3); Ndc80 kinetochore complex (NDC80C) (3)
